Curated Gene Ontology annotations of one organism
Evidence codes: IDA direct assay; IMP mutant phenotype; IPI physical interaction; ISS sequence or structural similarity; NAS non-traceable author statement

BLOC-1 complex (cellular component, GO:0031083)
- snap25 (Synaptosomal-associated protein 25): colocalizes with, ISS

SNARE complex (cellular component, GO:0031201)
- snap25: part of, ISS

acetylcholine-gated channel complex (cellular component, GO:0005892)
- Q6S3H8 (Acetylcholine receptor delta subunit): part of, IPI PMID:15701510
- Q6S3I0 (Acetylcholine receptor beta subunit): part of, IPI PMID:15701510
- Q6S3H9 (Acetylcholine receptor gamma subunit): part of, IPI PMID:15701510
- CHRNA1 (Acetylcholine receptor subunit alpha): part of, IPI PMID:15701510

cytoplasm (cellular component, GO:0005737)
- snap25: located in, ISS

membrane (cellular component, GO:0016020)
- CHT1 (High-affinity choline transporter 1): located in, NAS PMID:12358793
- snap25: located in, ISS

mitochondrial outer membrane (cellular component, GO:0005741)
- slc44a1 (Choline transporter-like protein 1): located in, ISS

plasma membrane (cellular component, GO:0005886)
- slc44a1: located in, ISS
- snap25: located in, ISS
- CHRNA1: located in, ISS

postsynaptic membrane (cellular component, GO:0045211)
- CHRNA1: located in, ISS

acetylcholine biosynthetic process (biological process, GO:0008292)
- CHT1: involved in, IMP PMID:12358793

acetylcholine receptor signaling pathway (biological process, GO:0095500)
- Q6S3H8: involved in, IDA PMID:21480901
- Q6S3I0: involved in, IDA PMID:21480901
- Q6S3H9: involved in, IDA PMID:21480901
- CHRNA1: involved in, IDA PMID:21480901
- Acetylcholine receptor, alpha1-beta1-gamma-delta: involved in, IDA PMID:21480901

choline transport (biological process, GO:0015871)
- slc44a1: involved in, ISS

ethanolamine transport (biological process, GO:0034229)
- slc44a1: involved in, ISS

GTPase activity (molecular function, GO:0003924)
- P36220 (Tubulin alpha chain): enables, ISS

acetylcholine binding (molecular function, GO:0042166)
- Acetylcholine receptor, alpha1-beta1-gamma-delta: enables, IDA PMID:22841691

acetylcholine-gated monoatomic cation-selective channel activity (molecular function, GO:0022848)
- Acetylcholine receptor, alpha1-beta1-gamma-delta: enables, IDA PMID:21480901

choline transmembrane transporter activity (molecular function, GO:0015220)
- slc44a1: enables, ISS
- CHT1: enables, IMP PMID:12358793

ethanolamine transmembrane transporter activity (molecular function, GO:0034228)
- slc44a1: enables, ISS

Organism: Torpedo marmorata
